Organism: Homo sapiens
Source: Gene Ontology annotations
Aspect: molecular function
Evidence codes: HDA high-throughput direct assay; IBA biological aspect of ancestor; IDA direct assay; IEA electronic annotation; IMP mutant phenotype; ISS sequence or structural similarity; NAS non-traceable author statement; RCA reviewed computational analysis; TAS traceable author statement

Genes annotated directly (111):
- HMCN2 (hemicentin 2): enables, RCA (occurs in saphenous vein) PMID:27068509
- SRPX2 (sushi repeat containing protein X-linked 2): enables, RCA (occurs in colon) PMID:25037231
- ZP3 (zona pellucida glycoprotein 3): enables, HDA (occurs in bone marrow) PMID:28344315
- FGB (fibrinogen beta chain): enables, HDA (occurs in bone marrow) PMID:28344315; RCA (occurs in colon) PMID:25037231; RCA (occurs in liver) PMID:25037231; RCA (occurs in mesenchymal stem cell of the bone marrow) PMID:28327460; 1 more
- FN1 (fibronectin 1): enables, HDA (occurs in bone marrow) PMID:28344315; ISS (occurs in heart left ventricle); RCA (occurs in ascending aorta) PMID:20551380; RCA (occurs in vein endothelial cell) PMID:23979707; 5 more
- MEPE: enables, TAS PMID:10945470
- IMPG2 (interphotoreceptor matrix proteoglycan 2): enables, TAS PMID:10702256
- MUC2 (mucin 2, oligomeric mucus/gel-forming): enables, ISS (occurs in intestine goblet cell; occurs in mucus layer)
- MATN2 (matrilin 2): enables, ISS (occurs in heart left ventricle); RCA (occurs in ascending aorta) PMID:20551380; RCA (occurs in vein endothelial cell) PMID:23979707; RCA (occurs in colon) PMID:25037231; 1 more
- LAMA1 (laminin subunit alpha 1): enables, ISS; IEA
- LTBP2 (latent transforming growth factor beta binding protein 2): enables, RCA (occurs in ascending aorta) PMID:20551380; RCA (occurs in atrium auricular region; occurs in myocardium of atrium) PMID:27559042; RCA (occurs in mesenchymal stem cell of the bone marrow; occurs in mesenchymal stem cell of adipose tissue) PMID:28327460
- OPTC (opticin): enables, TAS PMID:10636917
- SEMG1 (semenogelin 1): enables, IDA PMID:2866578
- PCOLCE (procollagen C-endopeptidase enhancer): enables, RCA (occurs in ascending aorta) PMID:20551380
- PRELP (proline and arginine rich end leucine rich repeat protein): enables, TAS PMID:7592739
- COL2A1 (collagen type II alpha 1 chain): enables, IDA (part of chondrocyte differentiation; occurs in extracellular matrix) PMID:7829510; IEA
- MUC3A (mucin 3A, cell surface associated): enables, NAS PMID:10405327; NAS PMID:10512748
- COL11A1 (collagen type XI alpha 1 chain): enables, NAS PMID:10486316; IEA
- COL4A2 (collagen type IV alpha 2 chain): enables, TAS PMID:8317999; IEA
- TNC (tenascin C): enables, ISS (occurs in heart left ventricle); RCA (occurs in ascending aorta) PMID:20551380; RCA (occurs in colon) PMID:25037231; RCA (occurs in liver) PMID:25037231; 3 more
- LTBP1 (latent transforming growth factor beta binding protein 1): enables, RCA (occurs in ascending aorta) PMID:20551380; RCA (occurs in vein endothelial cell) PMID:23979707; RCA (occurs in colon) PMID:25037231; RCA (occurs in liver) PMID:25037231; 2 more
- CD4 (CD4 molecule): enables, NAS PMID:12444132
- COL4A4 (collagen type IV alpha 4 chain): enables, IMP PMID:17942953; IMP PMID:19675380; IEA
- DPT (dermatopontin): enables, ISS (occurs in heart left ventricle); IBA; IEA; RCA (occurs in ascending aorta) PMID:20551380; 5 more
- LTBP4 (latent transforming growth factor beta binding protein 4): enables, RCA (occurs in ascending aorta) PMID:20551380; RCA (occurs in colon) PMID:25037231; RCA (occurs in atrium auricular region; occurs in myocardium of atrium) PMID:27559042; RCA (occurs in omentum) PMID:28675934
- ECM1: enables, RCA (occurs in colon) PMID:25037231; RCA (occurs in liver) PMID:25037231; RCA (occurs in saphenous vein) PMID:27068509
- POSTN (periostin): enables, RCA (occurs in ascending aorta) PMID:20551380; RCA (occurs in colon) PMID:25037231; RCA (occurs in liver) PMID:25037231; RCA (occurs in saphenous vein) PMID:27068509; 3 more
- AGRN (agrin): enables, RCA (occurs in ascending aorta) PMID:20551380; RCA (occurs in saphenous vein) PMID:27068509; RCA (occurs in atrium auricular region; occurs in myocardium of atrium) PMID:27559042; RCA (occurs in omentum) PMID:28675934
- NID2 (nidogen 2): enables, RCA (occurs in ascending aorta) PMID:20551380; RCA (occurs in saphenous vein) PMID:27068509; RCA (occurs in atrium auricular region; occurs in myocardium of atrium) PMID:27559042; RCA (occurs in mesenchymal stem cell of the bone marrow; occurs in mesenchymal stem cell of adipose tissue; occurs in fibroblast of dermis) PMID:28327460; 1 more
- COL8A2 (collagen type VIII alpha 2 chain): enables, NAS PMID:2019595
- TECTA (tectorin alpha): enables, IBA; IEA
- ACAN (aggrecan): enables, TAS PMID:1569188
- COL1A2 (collagen type I alpha 2 chain): enables, NAS PMID:8982144; IEA
- NPNT (nephronectin): enables, RCA (occurs in colon) PMID:25037231; RCA (occurs in liver) PMID:25037231; RCA (occurs in omentum) PMID:28675934
- EFEMP1: enables, IBA; RCA (occurs in ascending aorta) PMID:20551380; RCA (occurs in colon) PMID:25037231; RCA (occurs in liver) PMID:25037231; 1 more
- MMRN2 (multimerin 2): enables, RCA (occurs in vein endothelial cell) PMID:23979707; RCA (occurs in omentum) PMID:28675934
- COL14A1 (collagen type XIV alpha 1 chain): enables, NAS PMID:2187872; NAS PMID:9427527
- IGFBP7 (insulin like growth factor binding protein 7): enables, RCA (occurs in ascending aorta) PMID:20551380; RCA (occurs in liver) PMID:25037231; RCA (occurs in atrium auricular region; occurs in myocardium of atrium) PMID:27559042
- VWF (von Willebrand factor): enables, IBA; RCA (occurs in vein endothelial cell) PMID:23979707; RCA (occurs in colon) PMID:25037231; RCA (occurs in omentum) PMID:28675934
- CHI3L1 (chitinase 3 like 1): enables, NAS PMID:8245017
- LAMC2 (laminin subunit gamma 2): enables, RCA (occurs in colon) PMID:25037231; RCA (occurs in omentum) PMID:28675934
- CRELD1 (CRELD disulfide isomerase 1): enables, RCA (occurs in omentum) PMID:28675934
- MMRN1 (multimerin 1): enables, RCA (occurs in vein endothelial cell) PMID:23979707; RCA (occurs in omentum) PMID:28675934
- LAMA3 (laminin subunit alpha 3): enables, RCA (occurs in saphenous vein) PMID:27068509
- LAMB1 (laminin subunit beta 1): enables, IDA PMID:16289578; ISS (occurs in heart left ventricle); IBA; RCA (occurs in colon) PMID:25037231; 4 more
- VWA1 (von Willebrand factor A domain containing 1): enables, RCA (occurs in colon) PMID:25037231; RCA (occurs in liver) PMID:25037231; RCA (occurs in saphenous vein) PMID:27068509; RCA (occurs in mesenchymal stem cell of the bone marrow) PMID:28327460
- HMCN1 (hemicentin 1): enables, HDA (occurs in bone marrow) PMID:28344315
- LAMA2 (laminin subunit alpha 2): enables, RCA (occurs in colon) PMID:25037231; RCA (occurs in saphenous vein) PMID:27068509; RCA (occurs in atrium auricular region; occurs in myocardium of atrium) PMID:27559042; RCA (occurs in omentum) PMID:28675934
- EMILIN1 (elastin microfibril interfacer 1): enables, RCA (occurs in liver) PMID:25037231
- IMPG1 (interphotoreceptor matrix proteoglycan 1): enables, TAS PMID:9691169
- DSPP (dentin sialophosphoprotein): enables, TAS PMID:8995371
- MXRA5 (matrix remodeling associated 5): enables, HDA (occurs in bone marrow) PMID:28344315; RCA (occurs in mesenchymal stem cell of the bone marrow; occurs in mesenchymal stem cell of adipose tissue; occurs in fibroblast of dermis) PMID:28327460
- PODNL1 (podocan like 1): enables, HDA PMID:27068509
- TFPI2 (tissue factor pathway inhibitor 2): enables, TAS PMID:8914837
- FBLN2 (fibulin 2): enables, TAS PMID:7806230; IBA; RCA (occurs in colon) PMID:25037231; RCA (occurs in liver) PMID:25037231
- THBS3 (thrombospondin 3): enables, IBA; RCA (occurs in mesenchymal stem cell of adipose tissue) PMID:28327460
- CCN1 (cellular communication network factor 1): enables, RCA (occurs in fibroblast of dermis; occurs in mesenchymal stem cell of adipose tissue) PMID:28327460
- ADIPOQ (adiponectin, C1Q and collagen domain containing): enables, RCA (occurs in omentum) PMID:28675934
- FRAS1: enables, ISS (occurs in heart left ventricle)
- EFEMP2: enables, TAS PMID:10601734; RCA (occurs in mesenchymal stem cell of the bone marrow) PMID:28327460
- COL3A1 (collagen type III alpha 1 chain): enables, IMP PMID:7487954; IMP PMID:9036918; IEA
- FBN1 (fibrillin 1): enables, IDA PMID:3536967; IBA; RCA (occurs in ascending aorta) PMID:20551380; RCA (occurs in vein endothelial cell) PMID:23979707; 5 more
- TGFBI (transforming growth factor beta induced): enables, ISS (occurs in heart left ventricle); RCA (occurs in ascending aorta) PMID:20551380; RCA (occurs in vein endothelial cell) PMID:23979707; RCA (occurs in colon) PMID:25037231; 4 more
- PXDN (peroxidasin): enables, IDA PMID:19590037; RCA (occurs in vein endothelial cell) PMID:23979707; RCA (occurs in mesenchymal stem cell of the bone marrow; occurs in fibroblast of dermis) PMID:28327460
- COMP (cartilage oligomeric matrix protein): enables, TAS PMID:7713493; IBA; RCA (occurs in ascending aorta) PMID:20551380
- MATN3 (matrilin 3): enables, TAS PMID:9350998
- MFGE8 (milk fat globule EGF and factor V/VIII domain containing): enables, RCA (occurs in ascending aorta) PMID:20551380; RCA (occurs in saphenous vein) PMID:27068509; RCA (occurs in atrium auricular region; occurs in myocardium of atrium) PMID:27559042; RCA (occurs in mesenchymal stem cell of the bone marrow) PMID:28327460
- LAMA5 (laminin subunit alpha 5): enables, IBA; RCA (occurs in ascending aorta) PMID:20551380; RCA (occurs in colon) PMID:25037231; RCA (occurs in liver) PMID:25037231; 3 more
- SPOCK1 (SPARC (osteonectin), cwcv and kazal like domains proteoglycan 1): enables, HDA PMID:27068509
- LUM (lumican): enables, NAS PMID:10892350
- MUC5AC (mucin 5AC, oligomeric mucus/gel-forming): enables, TAS PMID:7513696; IBA
- SPARC (secreted protein acidic and cysteine rich): enables, RCA (occurs in mesenchymal stem cell of adipose tissue) PMID:28327460
- LAMA4 (laminin subunit alpha 4): enables, TAS PMID:7959779; ISS (occurs in heart left ventricle); RCA (occurs in colon) PMID:25037231; RCA (occurs in liver) PMID:25037231; 3 more
- NID1 (nidogen 1): enables, ISS (occurs in heart left ventricle); RCA (occurs in ascending aorta) PMID:20551380; RCA (occurs in colon) PMID:25037231; RCA (occurs in liver) PMID:25037231; 3 more
- SRPX (sushi repeat containing protein X-linked): enables, RCA (occurs in colon) PMID:25037231; RCA (occurs in liver) PMID:25037231
- COL19A1 (collagen type XIX alpha 1 chain): enables, NAS PMID:1639419; NAS PMID:7775380
- COL5A3 (collagen type V alpha 3 chain): enables, NAS PMID:10722718; IEA
- THSD4 (thrombospondin type 1 domain containing 4): enables, RCA (occurs in vein endothelial cell) PMID:23979707; RCA (occurs in colon) PMID:25037231; RCA (occurs in liver) PMID:25037231
- CILP (cartilage intermediate layer protein): enables, RCA (occurs in saphenous vein) PMID:27068509; RCA (occurs in atrium auricular region; occurs in myocardium of atrium) PMID:27559042
- ESM1 (endothelial cell specific molecule 1): enables, HDA PMID:27068509
- LAMC1 (laminin subunit gamma 1): enables, IMP PMID:15159456; ISS (occurs in heart left ventricle); IBA; RCA (occurs in ascending aorta) PMID:20551380; 4 more
- MFAP4 (microfibril associated protein 4): enables, RCA (occurs in ascending aorta) PMID:20551380; RCA (occurs in colon) PMID:25037231; RCA (occurs in liver) PMID:25037231; RCA (occurs in omentum; occurs in mammary gland) PMID:28675934
- MFAP2 (microfibril associated protein 2): enables, RCA (occurs in colon) PMID:25037231; RCA (occurs in mesenchymal stem cell of the bone marrow; occurs in mesenchymal stem cell of adipose tissue; occurs in fibroblast of dermis) PMID:28327460; RCA (occurs in omentum) PMID:28675934
- FGL2 (fibrinogen like 2): enables, RCA (occurs in mesenchymal stem cell of adipose tissue) PMID:28327460
- COL4A1 (collagen type IV alpha 1 chain): enables, IMP PMID:20818663; IEA
- TINAGL1 (tubulointerstitial nephritis antigen like 1): enables, NAS PMID:11170462; RCA (occurs in ascending aorta) PMID:20551380; RCA (occurs in vein endothelial cell) PMID:23979707; RCA (occurs in colon) PMID:25037231; 4 more
- CTHRC1 (collagen triple helix repeat containing 1): enables, RCA (occurs in omentum) PMID:28675934
- THBS1 (thrombospondin 1): enables, HDA (occurs in bone marrow) PMID:28344315; ISS (occurs in heart left ventricle); IBA; RCA (occurs in ascending aorta) PMID:20551380; 2 more
- FGG (fibrinogen gamma chain): enables, HDA (occurs in bone marrow) PMID:28344315; RCA (occurs in colon) PMID:25037231; RCA (occurs in liver) PMID:25037231; RCA (occurs in mesenchymal stem cell of the bone marrow) PMID:28327460; 1 more
- LAMB2 (laminin subunit beta 2): enables, ISS (occurs in heart left ventricle); IBA; RCA (occurs in ascending aorta) PMID:20551380; RCA (occurs in colon) PMID:25037231; 4 more
- TECTB (tectorin beta): enables, IBA; IEA
- VTN (vitronectin): enables, ISS (occurs in heart left ventricle); RCA (occurs in ascending aorta) PMID:20551380; RCA (occurs in colon) PMID:25037231; RCA (occurs in liver) PMID:25037231; 3 more
- AEBP1 (AE binding protein 1): enables, RCA (occurs in ascending aorta) PMID:20551380; RCA (occurs in colon) PMID:25037231; RCA (occurs in mesenchymal stem cell of the bone marrow) PMID:28327460; RCA (occurs in omentum; occurs in mammary gland) PMID:28675934
- THBS2 (thrombospondin 2): enables, IBA; RCA (occurs in mesenchymal stem cell of the bone marrow; occurs in mesenchymal stem cell of adipose tissue) PMID:28327460; RCA (occurs in mammary gland) PMID:28675934
- MGP (matrix Gla protein): enables, TAS PMID:9916809; RCA (occurs in ascending aorta) PMID:20551380; RCA (occurs in vein endothelial cell) PMID:23979707; RCA (occurs in saphenous vein) PMID:27068509; 1 more
- ELN (elastin): enables, TAS PMID:9580666; IEA; ISS (part of aortic valve); RCA (occurs in colon) PMID:25037231; 1 more
- SBSPON (somatomedin B and thrombospondin type 1 domain containing): enables, RCA (occurs in ascending aorta) PMID:20551380; RCA (occurs in colon) PMID:25037231; RCA (occurs in saphenous vein) PMID:27068509; RCA (occurs in atrium auricular region; occurs in myocardium of atrium) PMID:27559042
- LAMB3 (laminin subunit beta 3): enables, IBA; RCA (occurs in colon) PMID:25037231
- MFAP5 (microfibril associated protein 5): enables, TAS PMID:8557636; RCA (occurs in colon) PMID:25037231; RCA (occurs in saphenous vein) PMID:27068509; RCA (occurs in mesenchymal stem cell of the bone marrow) PMID:28327460; 1 more
- TNXB (tenascin XB): enables, RCA (occurs in ascending aorta) PMID:20551380; RCA (occurs in colon) PMID:25037231; RCA (occurs in liver) PMID:25037231; RCA (occurs in atrium auricular region; occurs in myocardium of atrium) PMID:27559042; 2 more
- SPON1 (spondin 1): enables, ISS (occurs in heart left ventricle); RCA (occurs in ascending aorta) PMID:20551380
- COLQ (collagen like tail subunit of asymmetric acetylcholinesterase): enables, RCA (occurs in liver) PMID:25037231
- OTOGL (otogelin like): enables, ISS; IBA; IEA
- FBN2 (fibrillin 2): enables, IBA; RCA (occurs in mesenchymal stem cell of the bone marrow; occurs in mesenchymal stem cell of adipose tissue; occurs in fibroblast of dermis) PMID:28327460; RCA (occurs in omentum; occurs in mammary gland) PMID:28675934
- ABI3BP (ABI family member 3 binding protein): enables, RCA (occurs in ascending aorta) PMID:20551380; RCA (occurs in atrium auricular region; occurs in myocardium of atrium) PMID:27559042; RCA (occurs in omentum) PMID:28675934
- FGA (fibrinogen alpha chain): enables, HDA (occurs in bone marrow) PMID:28344315; RCA (occurs in colon) PMID:25037231; RCA (occurs in liver) PMID:25037231; RCA (occurs in omentum; occurs in mammary gland) PMID:28675934
- FBLN1 (fibulin 1): enables, IDA (occurs in fibroblast of gingiva) PMID:2269669; RCA (occurs in ascending aorta) PMID:20551380; RCA (occurs in colon) PMID:25037231; RCA (occurs in liver) PMID:25037231; 2 more
- EDIL3 (EGF like and discoidin domains 3): enables, RCA (occurs in vein endothelial cell) PMID:23979707; RCA (occurs in saphenous vein) PMID:27068509; RCA (occurs in mesenchymal stem cell of the bone marrow) PMID:28327460
- MATN1 (matrilin 1): enables, TAS PMID:9083061
- MUC6 (mucin 6, oligomeric mucus/gel-forming (gene/pseudogene)): enables, NAS PMID:7680650; IBA
- BGN (biglycan): enables, NAS PMID:1860845

Genes annotated directly: enables, IBA (13):
FCGBP, ZAN, FBN3, SSPOP, MEGF11, BMPER, THBS4, EYS, MUC5B, OTOG, LAMC3, NTN5, LAMB4

Genes annotated directly: enables, IEA (10):
COL4A6, COL5A1, COL4A5, COL11A2, NTN4, COL27A1, COL1A1, COL4A3, COL5A2, COL24A1

Complexes and other annotated entities (44):
- Fibrin clot: enables, IDA PMID:19296670
- Multimerin-1 complex: enables, IDA PMID:9454761
- Laminin221-nidogen complex: enables, NAS PMID:1678389
- Collagen type V trimer variant 3: enables, NAS PMID:29853175
- Tenascin-R complex: enables, NAS PMID:8244531
- Collagen type XXIV trimer: enables, NAS PMID:29853175
- Collagen type XXVIII trimer: enables, NAS PMID:29853175
- Collagen type VIII trimer variant 1: enables, NAS PMID:29853175
- Tenascin-C complex: enables, NAS PMID:23658023
- Collagen type VIII trimer variant 3: enables, NAS PMID:29853175
- Matrilin-2 complex: enables, NAS PMID:10224097
- Collagen type I homotrimer: enables, NAS PMID:28281531
- Collagen type IV trimer variant 3: enables, NAS PMID:29853175
- Collagen type I trimer: enables, NAS PMID:1916105
- Collagen type V trimer variant 2: enables, NAS PMID:37158802
- Matrilin-1 - Matrilin-3 complex: enables, NAS PMID:10660556
- Fibrin complex: enables, IDA PMID:19296670
- Collagen type IV trimer variant 2: enables, NAS PMID:29853175
- Multimerin-2 complex: enables, IDA PMID:23979707
- Collagen type VII trimer: enables, NAS PMID:29853175
- Collagen type XI trimer variant 1: enables, NAS PMID:17876790
- EMILIN1 (elastin microfibril interfacer 1): enables, RCA (occurs in liver) PMID:25037231
- Collagen type IV trimer variant 1: enables, NAS PMID:29853175
- Collagen type VIII trimer variant 2: enables, NAS PMID:29853175
- Tenascin-W complex: enables, NAS PMID:19884327
- Tenascin-X complex: enables, NAS PMID:10469149
- Fibrinogen complex: enables, IDA PMID:19296670
- 155 kDa platelet multimerin complex: enables, IDA PMID:9454761
- Collagen type III trimer: enables, NAS PMID:18805790
- Matrilin-4 complex: enables, NAS PMID:11279097
- Platelet glycoprotein Ia* complex: enables, IDA PMID:9454761
- Laminin211-nidogen complex: enables, NAS PMID:1678389
- Collagen type V trimer variant 1: enables, NAS PMID:37158802
- Collagen type XXVII trimer: enables, NAS PMID:29853175
- Collagen type X trimer: enables, NAS PMID:17876790
- Vitronectin-PAI-1 complex: enables, NAS PMID:1698787
- Collagen type XXVI trimer: enables, NAS PMID:1916105
- Fibronectin complex: enables, IDA PMID:15292204
- Laminin111-nidogen complex: enables, NAS PMID:1678389
- TGF-beta-1 complex: enables, IDA PMID:23979707
- Collagen type II trimer: enables, NAS PMID:30464261
- Matrilin-1 complex: enables, NAS PMID:10397755
- Laminin-511 complex: enables, NAS PMID:23057746
- Collagen type XI trimer variant 2: enables, NAS PMID:17876790

Further genes annotated to more specific terms (49):
- COL18A1 (collagen type XVIII alpha 1 chain)
- COL9A1 (collagen type IX alpha 1 chain)
- ENAM (enamelin)
- STATH (statherin)
- COL22A1 (collagen type XXII alpha 1 chain)
- HSPG2 (heparan sulfate proteoglycan 2)
- AMELY (amelogenin Y-linked)
- PRG2 (proteoglycan 2, pro eosinophil major basic protein)
- CHADL (chondroadherin like)
- PRG4 (proteoglycan 4)
- COL25A1 (collagen type XXV alpha 1 chain)
- EMILIN2 (elastin microfibril interfacer 2)
- COL7A1 (collagen type VII alpha 1 chain)
- COL8A1 (collagen type VIII alpha 1 chain)
- COL6A2 (collagen type VI alpha 2 chain)
- ZP2 (zona pellucida glycoprotein 2)
- COL15A1 (collagen type XV alpha 1 chain)
- COL10A1 (collagen type X alpha 1 chain)
- COL17A1 (collagen type XVII alpha 1 chain)
- AMELX (amelogenin X-linked)
- DCN (decorin)
- COL12A1 (collagen type XII alpha 1 chain)
- HAPLN1 (hyaluronan and proteoglycan link protein 1)
- AMBN (ameloblastin)
- EMILIN3 (elastin microfibril interfacer 3)
- MUC17 (mucin 17, cell surface associated)
- COL9A3 (collagen type IX alpha 3 chain)
- ZP4 (zona pellucida glycoprotein 4)
- COL6A1 (collagen type VI alpha 1 chain)
- COL21A1 (collagen type XXI alpha 1 chain)
- MUC4 (mucin 4, cell surface associated)
- OGN (osteoglycin)
- FMOD (fibromodulin)
- HAPLN4 (hyaluronan and proteoglycan link protein 4)
- PRG3 (proteoglycan 3, pro eosinophil major basic protein 2)
- COL13A1 (collagen type XIII alpha 1 chain)
- TUFT1 (tuftelin 1)
- FBLN5 (fibulin 5)
- COL9A2 (collagen type IX alpha 2 chain)
- COL6A3 (collagen type VI alpha 3 chain)
- VCAN (versican)
- COL16A1 (collagen type XVI alpha 1 chain)
- ASPN (asporin)
- COL23A1 (collagen type XXIII alpha 1 chain)
- COL6A5 (collagen type VI alpha 5 chain)
- PODN (podocan)
- COL28A1 (collagen type XXVIII alpha 1 chain)
- COL6A6 (collagen type VI alpha 6 chain)
- ZP1 (zona pellucida glycoprotein 1)

GO term: extracellular matrix structural constituent
The action of a molecule that contributes to the structural integrity of the extracellular matrix.
Identifier: GO:0005201
Parent terms: is a structural molecule activity
Child terms with annotated genes: extracellular matrix structural constituent conferring tensile strength (42); extracellular matrix structural constituent conferring compression resistance (22); extracellular matrix constituent conferring elasticity (9); extracellular matrix constituent, lubricant activity (4); structural constituent of egg coat (4); structural constituent of synapse-associated extracellular matrix (2)
